Organism: Homo sapiens
Source: Harmonizome dataset GO Biological Process Annotations 2023
Set type: biological process
Association: gene-biological process associations from curated gene annotations
Measurement: association by literature curation

Genes (8):
APOA2, FURIN, PCSK5, PCSK6, PLIN5, RHOA, RHOC, SNCA

Gene list: regulation of lipase activity
Any process that modulates the frequency, rate or extent of lipase activity, the hydrolysis of a lipid or phospholipid. (Gene Ontology, GO_0060191)
Link: http://amigo.geneontology.org/amigo/term/GO_0060191
